Organism: Homo sapiens
Source: Enrichr library Rummagene kinases
Set type: gene sets mined from supplementary tables of open-access papers
Resource: https://rummagene.com/

Genes (93):
ZDHHC20, GABRA5, DUSP1, ABCB5, ASGR1, CD151, CDKN1A, SLC7A13, HNRNPA3, ST6GALNAC2, PYGB, MOXD1, GPC1, TRIM63, LIN7A, POSTN, CYP7B1, AKAP9, TBC1D1, SLCO4C1, GDI1, IL33R, POPDC3, RNPEP, SMPDL3A,
SRGN, CD40, EFS, HNRNPA2B1, ZRANB2, SERPINB9, DAB1, STMN2, ACAN, SLC35A3, IGSF8, COL12A1, TPM2, RUNX1T1, MAF, TMEM119, DUSP2, ETS2, FZD3, PCDH9, LRRC58, PABPN1, SLC7A2, SFRP2, TCF21,
MBNL2, SDK1, SLC24A3, PLXDC2, ENC1, SIPA1L1, ENPP4, HAPLN1, APOB, MMP17, NTN4, TRIL, ELMO1, GSN, NHLH1, MET, FOXC2, IGSF10, HTRA4, XRCC1, TCF4, F3, HSPB7, OLFM2, IER3IP1,
KIT, GADD45A, MX2, MX1, AVPR1A, EPHX2, RGS19, GRB14, PI15, STON2, N4BP2, TTC14, ITGA3, IGF2BP3, RASL11A, CRISPLD2, ISM1, SEMA3D

Gene list: PMC6308911-mmc1.xlsx-ChEA IR IGH NGH-Unnamed 6 INSR
Study: PMC6308911
